Organism: Xenopus tropicalis
Source: Gene Ontology annotations
Aspect: biological process
Evidence codes: IBA biological aspect of ancestor

Genes annotated directly (3):
- elmo1 (engulfment and cell motility 1): involved in, IBA
- elmo2 (engulfment and cell motility 2): involved in, IBA
- elmo3 (engulfment and cell motility 3): involved in, IBA

GO term: regulation of vasculogenesis
Any process that modulates the frequency, rate or extent of vasculogenesis.
Identifier: GO:2001212
Synonyms: regulation of vascular morphogenesis
Parent terms: is a regulation of cell differentiation
Regulates: regulates vasculogenesis
